# EPAS1 (endothelial PAS domain protein 1)

Organism: Homo sapiens
Source: ChEA3 tissue library, other lower GI
Content: genes co-expressed with the factor in samples of this tissue

Co-expressed genes (300):
VAX2 TRAM2 PRKCA RP11-730A19.9 TIMP2 TPP1 THBS2 AFAP1 AC000078.5 SPOCK1 HCN2 LOXL2 SYPL2 PCDHGA12 ANTXR1 DKK3 ARHGAP23 ALDH1L2 PCDHGB7 PLBD2 CYP2F2P ASAP1 HS3ST3A1 MAP1LC3B LOX
TGFBI EXT1 PXDN SERINC4 F2R MMP2 LTBP2 MMP14 FBLN5 ATP8B2 CITED2 GPR176 PPM1AP1 NID2 BDKRB2 ULBP2 ECE1 VAT1L EHD3 ZMAT3 FHL2 SH3PXD2A KCTD10 AXL LRP1
PCDHGA11 GPNMB PRNP SLC1A5 AC004057.1 CALD1 DRAM1 PEAR1 GJA3 S1PR3 MAGOH3P PCDHGA4 INSYN2B CUX1 ST6GALNAC4P1 LDLR LATS2 GDF1 SCD FADS2 EDA2R FILIP1L MFAP4 MTND4P14 HTR1B
ARCN1 MPZL1 VCL OR2S1P MGAT5 GS1-184P14.2 FBXL7 DPY19L2P5 MARCHF4 ARHGAP24 TEX261 SPOCD1 SCN8A LPAR1 CTIF GABRA5 KLHL29 ADRA1D PDE4B GARS1 GNA12 STS MYH9 RP5-878I13.2 FTL
OLFML2A ACVR1 PCDHGB5 NID1 OTULINL KLF7 BACE1 CLMP KIF26B LAMP1 PDGFRB FYCO1 TGFB1 DPYSL2 SNX19 XPOT TNFRSF10B AHRR CDC42EP3 FGF7 LAMC1 GOLGA7 SPMAP2L PCDHGB1 RNF182
SLC41A1 TFE3 C14orf132 FBXO10 FAM167A NDST1 RND3 PCDHGA7 FAM43A MKX ELL2 RASA3 SH2B2 SLC7A11 PTGFRN RAB7A RP11-310H4.6 DOCK11 TSSK5P CRTC3 SLC2A10 HTR6 EVC BAG2 KDELR3
AC012065.5 KIRREL1 OXTR RIPPLY1 ADAM9 RP11-195F19.29 PCDHGA3 GORASP2 SRPX2 STC2 DNM1P34 RP11-589M4.4 PCDHGB2 NT5E BCL9L CALU TPM4 PATL1 PIP5K1C IRX2-DT CACNA1H SETD7 TBC1D20 CH17-472G23.1 PXK
CDKN1A RTN4 NAV1 CRISPLD2 CGB7 SH2B3 RPS26P15 SLC6A9 CREB3L2 KCTD7 ITGA11 ZBTB4 SH3D19 TXNRD1 RP11-100G15.7 MEF2D TRIM8 KLF17P2 SLC16A2 SQSTM1 COL6A3 ACLY LAMA1 NETO1 GLIS1
GRB10 RP4-614C10.1 CBS MAMLD1 PDCD1LG2 RAI14 DERL1 DUSP7 ADAMTS1 PARVA MXRA7 TNS1 MAFG YARS1 MASP1 RHBDD1 CRTAP PRELP CEMIP GAB2 CTD-2228K2.2 IRX2 SSTR1 ULBP3 SULF1
IGFBP4 RAB3B EDEM1 NTF4 RP11-339B21.8 AC008522.1 OR1F2P PLSCR4 GAL3ST2 LITAF TBC1D3D MRC2 ARHGEF2 DVL3 SCRN1 FRMD6 SPRED2 SMCR8 ICAM5 ABLIM3 L1CAM ADAMTS2 TBX1 FAM219A SLC9A1
UBAP2L ADM2 F2RL2 HOXD10 MTX1LP ANKRD52 ADAM19 RHOB TBC1D2B TGOLN2 PCDHGA2 YAP1P1 YWHAQP6 SEPTIN11 TRIB3 ABL1 QSOX1 ST6GALNAC5 RAB23 COTL1 MSN GJD3 FAM180A RP11-438J1.1 PHF21A
S100A5 KRTAP1-5 LLNLR-271C9.1 PPP1R18 CH507-42P11.2 NOMO1 C1orf198 EHD2 SYT11 GREM1 ZMIZ1 KIF3C ZFP36L1 VGLL3 HLA-U RP11-577H5.5 TEX2 SELENON DIP2C LPCAT2 UBQLN2 FNDC3A STXBP1 LASP1 FAM131C
